Organism: Homo sapiens
Source: Enrichr library ARCHS4 TFs Coexp
Set type: genes whose expression correlates most with the named gene across public RNA-seq samples
Resource: http://amp.pharm.mssm.edu/archs4

Genes (299):
ABCA9, ABCB9, AC004980.9, AC008072.1, AC016712.1, AC024560.3, AC156455.2, ACOT11, ADAM32, ADAMTSL3, AKR1B15, AL023806.1, ALG11, ALPK1, AMD1P4, AMN1, ANKLE1, ANKRD10, ANKRD20A19P, ANKRD36BP2, AP002962.1, AP006285.1, AP006285.2, AP4S1, AP5S1,
APOL4, ARHGAP28, ARL17B, ARMCX4, ASB3, ASB4, ASPA, ASTN2, B4GALNT2, BMS1P17, C12orf60, C12orf76, C1orf167, C2orf81, C2orf92, C4orf36, CA5A, CA5B, CAPS2, CATIP, CCDC122, CCDC125, CCDC144A, CCDC148, CCDC169,
CCDC30, CCDC90B, CD200, CFAP69, CFAP92, CFAP97D1, CFL1P1, CLN5, COPS4, COX18, CRPPA, CRYBB2P1, CSTPP1, CTC-260E6.9, CTC-281F24.3, CTD-2311M21.2, CTD-2554C21.2, CYB5R4, CYB5R5, CYP46A1, DDHD1, DELEC1, DMAC2L, DPYSL2, DRC8,
DTWD1, DYNAP, EFCAB12, EFCAB3, EFCAB6, EFHC1, EIF4E, EPPIN, EPS15P1, ERVW-1, ETNK1, EXD1, F2RL3, FAM221A, FAM228B, FAM241A, FAM47E, FBXL20, FBXO15, FBXO24, FBXO48, FER1L5, FGF13, FOXL2NB, FRK,
FSIP2, FYB2, GADL1, GALR1, GLB1L3, GLIPR1L2, GOLGA2P11, GPR137C, GSTM2, GSTO2, GTF2IP7, GYG2P1, HCAR1, HELB, HLA-L, HTN1, HTR3B, HTRA4, HYKK, IFT38, IGFL4, INO80C, INSL6, INTU, IZUMO2,
KCNE4, KCNJ5, KCNV1, KIAA1328, KIAA2012, KIF6, KIR3DX1, LCLAT1, LDHAL6CP, LGSN, LHFPL5, LINC02210, LINC02898, LRRC74B, LRRTM4, MAS1, MCF2L2, MEIOC, METTL6, MIPOL1, MISO1, MMS22L, MORF4L1, MRLN, MTRFR,
MYLK3, NDUFAF6, NOPCHAP1, NPAP1, NPFFR1, NUGGC, NXNL2, NXT2, ODF2L, OLA1P3, OPRM1, OR11A1, OR7D2, ORC4, PAAF1, PATE4, PCDHA4, PDCD6IPP2, PGBD2, PKD1L2, POTEC, POU5F2, PPP5D1P, PRDM5, PRDM7,
PTGR2, PUS7L, RAD51D, RDH16, REDIC1, REXO1L1P, RGPD5, RIMKLB, RO60, ROCK1P1, RP1-76C18.1, RP11-111M22.2, RP11-153M7.3, RP11-157L3.11, RP11-15B24.5, RP11-169L17.3, RP11-203I2.2, RP11-226E21.4, RP11-307A17.2, RP11-308D16.2, RP11-386I23.1, RP11-453N18.1, RP11-455G16.1, RP11-460G11.2, RP11-483G21.3,
RP11-484L7.2, RP11-515E23.1, RP11-526A4.1, RP11-536C10.3, RP11-586D19.1, RP11-646I6.3, RP11-678L1.1, RP11-749H20.3, RP11-74M13.4, RP3-449O17.1, RP4-635E18.9, RP5-1000K24.2, RP5-1063M23.3, RPAP2, RPSAP6, RUFY2, SH3BGRL, SHC4, SHISA9, SKP1, SLC14A2, SLC22A25, SLC25A34, SLC25A45, SLC30A2,
SLFN12L, SNTG1, SPATA7, SPTLC3, SRD5A1, SRP14, SRSF6, SSBP2, SSTR2, STK33, SULT1C5P, SUPT3H, SZT2, TBCK, TCAF2, TEX35, TEX9, TIGD1, TMC2, TMEM116, TMEM182, TMEM212, TMEM213, TMEM78, TOGARAM2,
TOR1AIP2, TP53BP1, TPH2, TPTE2P2, TRAPPC2, TRAPPC3L, TRIM13, TRNT1, TTC21B, TTC34, TTC7B, UBE2W, UNC80, USHBP1, WASHC2EP, WDPCP, WHAMMP3, WTIP, XRCC2, YWHAQP5, ZBTB25, ZBTB8B, ZC3H11D, ZCCHC10, ZDHHC15,
ZNF208, ZNF333, ZNF37A, ZNF37BP, ZNF382, ZNF471, ZNF480, ZNF519, ZNF562, ZNF568, ZNF611, ZNF626, ZNF665, ZNF670-ZNF695, ZNF716, ZNF737, ZNF776, ZNF780A, ZNF788P, ZNF793, ZNF814, ZNF891, ZNF99, ZSCAN30

Gene list: ZNF429 human tf ARCHS4 coexpression
